RNF183 (Homo sapiens): relations recorded in curated interaction databases

RNF183 interacts with A2M (IntAct) [PMID 32814053]; ACTA2 (BioGRID) [PMID 33961781]; APBB2 (IntAct) [PMID 32814053]; APP (BioGRID) [PMID 21832049]; ATXN1 (IntAct) [PMID 32814053]; BCL2 (BioGRID) [PMID 29507230]; BCL2L1 (BioGRID) [PMID 29507230]; DBH (IntAct) [PMID 32814053]; DCTN1 (IntAct) [PMID 32814053]; DNM2 (IntAct) [PMID 32814053]; DR1 (IntAct) [PMID 32814053]; ERCC8 (IntAct) [PMID 32814053]; EWSR1 (IntAct/BioGRID) [PMID 16189514]; FATE1 (IntAct/BioGRID) [PMID 16189514, 32296183]; FBP1 (IntAct/BioGRID) [PMID 16189514]; FXN (IntAct) [PMID 32814053]; GLE1 (IntAct) [PMID 32814053]; GOPC (IntAct/BioGRID) [PMID 25416956, 32296183]; GTF2B (IntAct) [PMID 32814053]; GTF3C3 (IntAct) [PMID 32814053]; HEXB (IntAct) [PMID 32814053]; HOXD10 (IntAct) [PMID 32814053]; HSPB1 (IntAct) [PMID 32814053]; HTRA2 (IntAct) [PMID 32814053]; HTT (IntAct) [PMID 32814053].
RNF183 interacts with IFFO1 (IntAct/BioGRID) [PMID 16189514]; KIF1B (IntAct) [PMID 32814053]; KXD1 (IntAct/BioGRID) [PMID 16189514]; LITAF (IntAct) [PMID 32814053]; MECP2 (IntAct) [PMID 32814053]; NDUFV2 (IntAct) [PMID 32814053]; NF2 (IntAct) [PMID 32814053]; NFKBIA (BioGRID) [PMID 26818663]; NOS3 (IntAct) [PMID 32814053]; PRKN (IntAct) [PMID 32814053]; PRPH (IntAct) [PMID 32814053]; PRPS1 (IntAct) [PMID 32814053]; PTGDS (BioGRID) [PMID 33961781]; PTPN11 (BioGRID) [PMID 35104174]; RNF11 (IntAct) [PMID 32814053]; SEC16A (BioGRID) [PMID 29300766]; SNCA (IntAct) [PMID 32814053]; SPRED1 (IntAct) [PMID 32814053]; TARDBP (IntAct) [PMID 32814053]; TAX1BP3 (IntAct/BioGRID) [PMID 25416956]; TMEM201 (BioGRID) [PMID 33961781]; TNFRSF10B (BioGRID) [PMID 31889078]; TPP1 (IntAct) [PMID 32814053]; TSC1 (IntAct) [PMID 32814053]; TTR (IntAct) [PMID 32814053].
RNF183 interacts with UBE2K (IntAct/BioGRID) [PMID 32296183]; UBE2W (IntAct/BioGRID) [PMID 32296183]; WFS1 (IntAct) [PMID 32814053].